macular corneal dystrophy
Xenopus laevis, Alliance of Genome Resources disease annotations

A corneal dystrophy that is characterized by corneal haze, bilateral loss of vision, eventually necessitating corneal transplantation resulting from progressive punctate opacities in the cornea.

Identifier: DOID:2565
Synonyms: corneal dystrophy, macular type; corneal macular dystrophies; Fehr corneal dystrophy; Groenouw type II corneal dystrophy; MCD
Parent terms: is a stromal dystrophy
Evidence codes: IEA electronic annotation

Associated genes (2):
- chst6.S (carbohydrate (N-acetylglucosamine 6-O) sulfotransferase 6 S homeolog): implicated via orthology, IEA based on CHST6 (Hsa)
- chst6.L (carbohydrate (N-acetylglucosamine 6-O) sulfotransferase 6 L homeolog): implicated via orthology, IEA based on CHST6 (Hsa)
